xenobiotic catabolic process
Rattus norvegicus, Gene Ontology annotations

The chemical reactions and pathways resulting in the breakdown of a xenobiotic compound, a compound foreign to the organism exposed to it, carried out by individual cells. It may be synthesized by another organism (like ampicilin) or it can be a synthetic chemical.

Identifier: GO:0042178
Synonyms: xenobiotic breakdown; xenobiotic catabolism; xenobiotic degradation
Parent terms: is a xenobiotic metabolic process; is a catabolic process
Child terms with annotated genes: phenylacetate catabolic process (3); dibenzo-p-dioxin catabolic process (1); biphenyl catabolic process (2)
Aspect: biological process
Evidence codes: IBA biological aspect of ancestor; IDA direct assay; IEA electronic annotation; IMP mutant phenotype; ISO sequence orthology; ISS sequence or structural similarity

Genes annotated directly (19):
- Abcc2 (ATP binding cassette subfamily C member 2): involved in, IMP PMID:18088505
- Acsl1 (acyl-CoA synthetase long-chain family member 1): involved in, IDA PMID:10725307
- Cryz (crystallin zeta): involved in, ISS; ISO
- Cyp1a2 (cytochrome P450, family 1, subfamily a, polypeptide 2): involved in, IBA; ISO
- Cyp2c6 (cytochrome P450, family 2, subfamily C, polypeptide 6): involved in, IDA PMID:16039681; IBA; ISO
- Cyp2c6v1l1 (cytochrome P450, family 2, subfamily C, polypeptide 6, variant 1 like 1): involved in, IDA PMID:16039681; IBA; ISO
- Fmo4 (flavin containing dimethylaniline monoxygenase 4): acts upstream of or within, ISO
- Gsta1 (glutathione S-transferase alpha 1): involved in, IDA PMID:17112229
- Gsta2 (glutathione S-transferase alpha 2): involved in, IDA PMID:17112229
- Gsta5 (glutathione S-transferase alpha 5): involved in, IDA PMID:17112229
- Gstm1 (glutathione S-transferase mu 1): involved in, IDA PMID:17112229; IEA; ISO
- Gstm2 (glutathione S-transferase mu 2): involved in, IDA PMID:17112229; IEA; ISO
- Gstm4 (glutathione S-transferase mu 4): acts upstream of or within, ISO | involved in, IEA; ISO
- Gstm5 (glutathione S-transferase, mu 5): involved in, IEA; ISO
- Gsto1 (glutathione S-transferase omega 1): involved in, ISS; ISO
- LOC134485234 (cytochrome P450 2C6-like): involved in, IDA PMID:16039681; IBA; ISO
- Nos1 (nitric oxide synthase 1): acts upstream of or within, ISO
- Nr1i2 (nuclear receptor subfamily 1, group I, member 2): involved in, ISS; IEA; ISO
- Upp2 (uridine phosphorylase 2): involved in, IEA; ISO

Genes annotated directly: involved in, ISO (9):
Cyp2b3, Cyp3a2, Cyp2d4, Ugt1a5, Cyp3a9, Cyp2d1, Prkce, Nudt15, Dpyd

Genes annotated directly: involved in, IEA (4):
Gstm3, Gstm5l, Gstm6, Gstm7

Genes annotated directly: involved in, IBA (11):
- Cyp1a1 (cytochrome P450, family 1, subfamily a, polypeptide 1)
- Cyp2c22 (cytochrome P450, family 2, subfamily c, polypeptide 22)
- Cyp2c11 (cytochrome P450, subfamily 2, polypeptide 11)
- Cyp2c23 (cytochrome P450, family 2, subfamily c, polypeptide 23)
- Cyp2c24 (cytochrome P450, family 2, subfamily c, polypeptide 24)
- Cyp1b1 (cytochrome P450, family 1, subfamily b, polypeptide 1)
- LOC120098584 (cytochrome P450 2C7-like)
- Cyp2c12 (cytochrome P450, family 2, subfamily c, polypeptide 12)
- Cyp2c7l1 (cytochrome P450, family 2, subfamily c, polypeptide 7 like 1)
- Cyp2c13 (cytochrome P450, family 2, subfamily c, polypeptide 13)
- Cyp2c7 (cytochrome P450, family 2, subfamily c, polypeptide 7)

Shown not to apply (1):
- Cyp2d1 : involved in, ISO

Further genes annotated to more specific terms (5):
- Acaa1a (acetyl-CoA acyltransferase 1A)
- Acaa1b (acetyl-Coenzyme A acyltransferase 1B)
- Pon3 (paraoxonase 3)
- Ugt1a1 (UDP glucuronosyltransferase family 1 member A1)
- Ugt2b1 (UDP glucuronosyltransferase 2 family, polypeptide B1)
